# corpuscles of Stannius

Organism: Danio rerio
Source: Alliance of Genome Resources curated wild-type expression
Aspect: zebrafish anatomy

Islands of eosinic cells found on the lateroventral surface of the kidney. Function is thought to be that of the parathyroid gland in other vertebrates, which are lacking in fishes. These cells secrete hypocalcin (teleocalcin) to regulate calcium metabolism.

Genes expressed here (32):
- cdh16 (cadherin 16, KSP-cadherin): (Larval:Day 4, RNA in situ) PMID:40315416; (Larval:Protruding-mouth, RNA in situ) PMID:40315416; 4 more
- ostn (osteocrin): (Hatching:Long-pec, RNA in situ) PMID:27993976; (Pharyngula:Prim-25, RNA in situ) PMID:27993976; 1 more
- tbx2b (T-box transcription factor 2b): (Segmentation:26+ somites, RNA in situ) PMID:27840199
- ndrg1a (N-myc downstream regulated 1a): (Hatching:Long-pec, RNA in situ) PMID:34665878
- apcdd1l (APC down-regulated 1 like): (Hatching:Long-pec, RNA in situ) PMID:34666023; (Larval:Protruding-mouth, RNA in situ) PMID:34666023
- casr (calcium sensing receptor): (Larval:Day 4, immunohistochemistry) PMID:24381181; (Larval:Day 4, RNA in situ) PMID:28323996; 4 more
- trpm7 (transient receptor potential cation channel, subfamily M, member 7): (Larval:Days 14-20, RNA in situ) PMID:15823540; (Hatching:Long-pec, RNA in situ) PMID:17953490
- sall1a (spalt-like transcription factor 1a): (Pharyngula:Prim-5, RNA in situ) PMID:17953490
- pcsk2 (proprotein convertase subtilisin/kexin type 2): (Hatching:Long-pec, RNA in situ) PMID:34666023
- st8sia1 (ST8 alpha-N-acetyl-neuraminide alpha-2,8-sialyltransferase 1): (Pharyngula:Prim-5, RNA in situ) PMID:18642128
- ptmaa (prothymosin alpha a): (Pharyngula:Prim-5, RNA in situ) PMID:18351673
- uncx4.1 (Unc4.1 homeobox (C. elegans)): (Pharyngula:Prim-15, RNA in situ) PMID:31193955; (Hatching:Long-pec, RNA in situ) PMID:31193955; 1 more
- jag2b (jagged canonical Notch ligand 2b): (Pharyngula:Prim-25, RNA in situ) PMID:30394875; (Hatching:Long-pec, RNA in situ) PMID:30394875
- mst1rb (macrophage stimulating 1 receptor b): (Larval:Day 4, RNA in situ) PMID:21670068; (Larval:Protruding-mouth, RNA in situ) PMID:22787265
- stc1 (stanniocalcin 1): (Larval:Day 5, RNA in situ) PMID:26726070; (Pharyngula:Prim-5, RNA in situ) PMID:25542995; 8 more
- myl7 (myosin, light chain 7, regulatory): (Larval:Protruding-mouth, RNA in situ) PMID:27993976; (Hatching:Long-pec, RNA in situ) PMID:27993976; 1 more
- gata3 (GATA binding protein 3): (Hatching:Long-pec, RNA in situ) PMID:17953490; (Segmentation:26+ somites, RNA in situ) PMID:21761484; 4 more
- notch3 (notch receptor 3): (Pharyngula:Prim-25, RNA in situ) PMID:30394875; (Hatching:Long-pec, RNA in situ) PMID:30394875
- sim1a (SIM bHLH transcription factor 1a): (Segmentation:26+ somites, RNA in situ) PMID:25542995; (Segmentation:26+ somites, RNA in situ) PMID:27840199; 2 more
- id2a (inhibitor of DNA binding 2a): (Hatching:Long-pec, RNA in situ) PMID:16252281
- st3gal3b (ST3 beta-galactoside alpha-2,3-sialyltransferase 3b): (Pharyngula:Prim-25, RNA in situ) PMID:25534026
- fgf23 (fibroblast growth factor 23): (Larval:Day 5, RNA in situ) PMID:28323996; (Adult, RNA in situ) PMID:22885518; 6 more
- epcam (epithelial cell adhesion molecule): (Pharyngula:Prim-15, RNA in situ) PMID:30394875; (Hatching:Long-pec, RNA in situ) PMID:30394875; 1 more
- st3gal4 (ST3 beta-galactoside alpha-2,3-sialyltransferase 4): (Pharyngula:Prim-5, RNA in situ) PMID:25534026; (Larval:Day 5, RNA in situ) PMID:25534026; 2 more
- ndrg3a (ndrg family member 3a): (Hatching:Long-pec, RNA in situ) PMID:34665878
- cyribb (CYFIP related Rac1 interactor Bb): (Segmentation:20-25 somites, RNA in situ); (Pharyngula:Prim-5, RNA in situ); 3 more
- prickle3 (prickle homolog 3): (Hatching:Long-pec, RNA in situ) PMID:34666023; (Larval:Protruding-mouth, RNA in situ) PMID:34666023
- frzb (frizzled related protein): (Larval:Protruding-mouth, RNA in situ) PMID:34666023; (Hatching:Long-pec, RNA in situ) PMID:34666023
- slc41a1 (solute carrier family 41 member 1): (Hatching:Long-pec, RNA in situ) PMID:23661805; (Hatching:Long-pec, RNA in situ) PMID:17953490
- ypel1 (yippee-like 1): (Segmentation:20-25 somites, RNA in situ); (Segmentation:26+ somites, RNA in situ); 3 more
- stc1l (stanniocalcin 1, like): (Larval:Days 14-20, RNA in situ) PMID:19073903; (Larval:Day 5, RNA in situ) PMID:39791977; 24 more
- bcl2a (BCL2 apoptosis regulator a): (Pharyngula:Prim-15, RNA in situ) PMID:22537491

Identifier: ZFA:0001200
Parent terms: is a portion of tissue
